# PMC8766444-41598 2022 4939 MOESM1 ESM.docx-0-CUX1 CUX1

Organism: Homo sapiens
Source: Enrichr library Rummagene transcription factors
Set type: gene sets mined from supplementary tables of open-access papers
Resource: https://rummagene.com/

Genes (12):
DNMT3A, ETV6, EZH2, FBXW7, FLT3, GATA1, GATA2, GNAS, HRAS, IDH1, IDH2, IKZF1

Study: PMC8766444
